Relations of Homo sapiens AGXT2 in MSigDB transcription factor motif sets, through Pathway Commons

AGXT2 has its expression controlled by HNF4A; LEF1; STAT1; STAT2.